Disease: pneumoconiosis
Species: Rattus norvegicus
Database: Alliance of Genome Resources disease annotations
Description: An interstitial lung disease that is caused by the inhalation of dust.
Identifier: DOID:10316
Synonyms: pneumoconioses
Parent terms: is a interstitial lung disease; is a Lung Injury; is a Occupational Diseases
Child terms with annotated genes: asbestosis (7); berylliosis (4); silicosis (25)
Evidence codes: IEA electronic annotation

Associated genes (7):
- Hspa1b (heat shock protein family A (Hsp70) member 1B): implicated via orthology, IEA based on HSPA1B (Hsa)
- RT1-Bb (RT1 class II, locus Bb): implicated via orthology, IEA based on HLA-DQB1 (Hsa)
- RT1-B (RT1 class II, locus B): implicated via orthology, IEA based on HLA-DQB1 (Hsa)
- Il17f (interleukin 17F): implicated via orthology, IEA based on IL17F (Hsa)
- Ctss (cathepsin S): marker via orthology, IEA based on CTSS (Hsa)
- Cat (catalase): marker via orthology, IEA based on CAT (Hsa)
- Hspa1l (heat shock protein family A (Hsp70) member 1 like): implicated via orthology, IEA based on HSPA1L (Hsa)

Further genes annotated to more specific terms (31):
- Arg1 (arginase 1)
- Arpc2 (actin related protein 2/3 complex, subunit 2)
- Btnl2 (butyrophilin-like 2)
- C3 (complement C3)
- Ccl7 (C-C motif chemokine ligand 7)
- Ccr5 (C-C motif chemokine receptor 5)
- Cd36 (CD36 molecule)
- Chia (chitinase, acidic)
- Chit1 (chitinase 1)
- Csf2 (colony stimulating factor 2)
- Ctla4 (cytotoxic T-lymphocyte-associated protein 4)
- Cyp2e1 (cytochrome P450, family 2, subfamily e, polypeptide 1)
- Egr1 (early growth response 1)
- Eln (elastin)
- Ephx1 (epoxide hydrolase 1)
- Gstm1 (glutathione S-transferase mu 1)
- Gstm2 (glutathione S-transferase mu 2)
- Hmox1 (heme oxygenase 1)
- Hnrnpa3 (heterogeneous nuclear ribonucleoprotein A3)
- Ift88 (intraflagellar transport 88)
- Il1rn (interleukin 1 receptor antagonist)
- Kif3a (kinesin family member 3a)
- Marco (macrophage receptor with collagenous structure)
- Mmp13 (matrix metallopeptidase 13)
- Nos2 (nitric oxide synthase 2)
- Prkcb (protein kinase C, beta)
- Rtel1 (regulator of telomere elongation helicase 1)
- Tert (telomerase reverse transcriptase)
- Tgfb1 (transforming growth factor, beta 1)
- Tnc (tenascin C)
- Tnf (tumor necrosis factor)
